Organism: Homo sapiens
Source: Enrichr library Descartes Cell Types and Tissue 2021
Set type: marker genes of a cell type
Resource: https://descartes.brotmanbaty.org/bbi/human-gene-expression-during-development/

Genes (33):
ANKRD18A, ANKRD20A5P, AZU1, C1QTNF4, CALN1, CDH9, CFAP92, CHRDL1, CHRM3, CPNE7, EIF3EP1, GLUD1P2, HOXA6, HOXA7, HSPE1-MOB4, HTR1F, INPP5J, KIT, LRRC37A, MPO, MS4A3, NKAIN2, NOG, PHLDA2, PRDM16,
PRSS57, PRTN3, RNF220, RPL41P2, SPINK2, TNFRSF10A, TRH, USP6

Set: Hematopoietic stem cells in Liver
